osteoclast differentiation
Rattus norvegicus, Gene Ontology annotations

The process in which a relatively unspecialized monocyte acquires the specialized features of an osteoclast. An osteoclast is a specialized phagocytic cell associated with the absorption and removal of the mineralized matrix of bone tissue.

Identifier: GO:0030316
Synonyms: osteoclast cell differentiation
Parent terms: is a myeloid leukocyte differentiation
Child terms with annotated genes: osteoclast development (11); multinuclear osteoclast differentiation (10)
Aspect: biological process
Evidence codes: HEP high-throughput expression pattern; IBA biological aspect of ancestor; IEA electronic annotation; IEP expression pattern; IMP mutant phenotype; ISO sequence orthology; ISS sequence or structural similarity

Genes annotated directly (19):
- Acp5 (acid phosphatase 5, tartrate resistant): involved in, IEP PMID:19361364
- Ccl2 (C-C motif chemokine ligand 2): involved in, HEP PMID:16304045
- Ccl6 (C-C motif chemokine ligand 6): involved in, HEP PMID:16304045
- Ccr1 (C-C motif chemokine receptor 1): involved in, HEP PMID:16304045
- Csf1 (colony stimulating factor 1): acts upstream of or within, ISO | involved in, IMP PMID:12379742; IBA; IEA; ISO
- Csf1r (colony stimulating factor 1 receptor): involved in, HEP PMID:16304045; ISS; IBA; ISO
- Cxcr4 (C-X-C motif chemokine receptor 4): involved in, HEP PMID:16304045
- Efna2 (ephrin A2): involved in, IBA; IEA; ISO
- Gab2 (GRB2-associated binding protein 2): involved in, ISS; ISO
- Gpr183 (G protein-coupled receptor 183): involved in, ISS; ISO
- Mitf (melanocyte inducing transcription factor): acts upstream of or within, ISO | involved in, IEP PMID:22576626
- Pf4 (platelet factor 4): involved in, HEP PMID:16304045
- Sbno2 (strawberry notch homolog 2): acts upstream of or within, ISO | involved in, IBA
- Slc4a2 (solute carrier family 4 member 2): involved in, ISS; IEA; ISO
- Spi1 (Spi-1 proto-oncogene): involved in, IEP PMID:22576626
- Tnfrsf11a (TNF receptor superfamily member 11A): involved in, IEP PMID:22576626; IEA; ISO
- Tnfsf11 (TNF superfamily member 11): acts upstream of or within, ISO | involved in, ISO
- Trem2 (triggering receptor expressed on myeloid cells 2): acts upstream of or within, ISO | involved in, ISO
- Tyrobp (transmembrane immune signaling adaptor Tyrobp): acts upstream of or within, ISO | involved in, IEA

Genes annotated directly: involved in, ISO (13):
- Bmp2 (bone morphogenetic protein 2)
- Ccn4 (cellular communication network factor 4)
- Dcstamp (dendrocyte expressed seven transmembrane protein)
- Enpp1 (ectonucleotide pyrophosphatase/phosphodiesterase 1)
- Glo1 (glyoxalase 1)
- Igsf23 (immunoglobulin superfamily, member 23)
- Ireb2 (iron responsive element binding protein 2)
- Itga9 (integrin subunit alpha 9)
- Itgb1 (integrin subunit beta 1)
- Mapk14 (mitogen activated protein kinase 14)
- Snx10 (sorting nexin 10)
- Tf (transferrin)
- Traf6 (TNF receptor associated factor 6)

Genes annotated directly: acts upstream of or within, ISO (21):
Gulp1, Tnf, Cd300lf, Gpc3, Junb, Chuk, Mir25, Nfatc1, Atraid, Calcr, Ift80, Bbln, Ostm1, Gusb, Fcer1g, Ctnnb1, Ccser1, Fosl2, Nfix, Oscar, Tgfb1

Genes annotated directly: involved in, IEA; ISO (4):
- Epha2 (Eph receptor A2)
- Farp2 (FERM, ARH/RhoGEF and pleckstrin domain protein 2)
- Foxp1 (forkhead box P1)
- Tfrc (transferrin receptor)

Further genes annotated to more specific terms (14):
Anxa2, Atp6ap1, Ca2, Cd109, Cd81, Fam20c, Lrrk1, Ocstamp, P2rx5, Pafah1b1, Ptprv, Sh3pxd2a, Src, Tcta
